# ST6GALNAC5

Organism: Homo sapiens
Source: miEAA, miRTarBase mature

microRNAs (4):
- hsa-miR-148b-3p
- hsa-miR-3688-3p
- hsa-miR-377-3p
- hsa-miR-5093
